Organism: Homo sapiens
Source: Enrichr library Rare Diseases AutoRIF ARCHS4 Predictions
Set type: genes associated with a disease
Resource: https://amp.pharm.mssm.edu/geneshot/

Genes (200):
PPP6R1 SF1 TOM1L2 ATXN2L PKD1 KHSRP MYO9B TNPO2 PPP1R9B XAB2 SLC4A11 MGARP ATXN7L3 SIRPA ZNF865 SETD1A CARM1 CD1E LMTK1 SCAF1 PI4KA ACAP3 FBRSL1 DNM2 ADAM11
CLCN7 CARNS1 DOT1L TBKBP1 IQSEC1 MAN2A2 RANGAP1 PACS2 TSC22D4 ABHD17A PRPF19 ATN1 SIN3B ARHGEF17 PACS1 RUFY4 TPPP MAN2B1 ABCA2 RAPGEF1 NEURL4 ZCCHC24 PRKACA ANAPC2 FURIN
NDRG2 ZC3H7B TTYH2 MBD3 TAOK2 TMEM114 TMEM259 VASH1 SLAIN1 MYOC PCDHGC3 ANKRD52 OR7E7P FGF1 INTS1 SRRM2 PRR12 MTURN TLE5 SGSM2 KERA RPH3A HNRNPUL2 BTBD2 SART1
PTPN23 SRRT RIPOR1 PLP1 CPSF7 LIPA MAPK8IP3 DAAM2 ATP13A1 ZMIZ2 ERMN NCOR2 ACIN1 MMP12 ESPNL HNRNPUL1 CCL17 DGKZ DENND5A SUPT6H CUX2 INF2 NISCH LYNX1 SBF1
ZYX CLASRP CNP SKI FHOD1 CLEC10A TMEM235 AGAP3 FHIP2B CDK18 GSK3A SYMPK CNTNAP1 DBNDD2 PIP5K1C HCFC1 LCNL1 WDTC1 PHLDB1 CCAR2 MLLT1 CD81 LGI3 WDFY4 PRRC2A
CIZ1 MINK1 KCNAB2 MPRIP ITPK1 GNAI2 TNK2 PKN1 DENND4B DCAF15 NCKAP5L CABIN1 CSRP1 SRCAP TBC1D10B MAP7D1 SEPTIN4 REXO1 CSNK1G2 EML3 USF2 LIMK1 CIC MOBP MOG
MAG KIAA0930 CAMTA2 RERE UPF1 HCN2 GABBR1 U2AF2 TNNT2 NPIPA1 MAP3K10 PAQR6 CERCAM KLF16 ARHGEF2 CLIP2 CHERP PPP1R12C SPN KMT2B UNC79 AHRR PDE4A CD1B TAGLN
KCTD17 NRBP2 PPP1R16B LENG8 ARID1A ARHGEF25 ARHGAP31 PTGDS FBRS SPTAN1 PNPLA6 MGRN1 ABR GIT1 GAS7 MAN2C1 ZBTB47 ADCY5 PLEKHM2 POM121C PRRC2B SNRNP70 ZEB2 CAMKK2 TYK2

Gene list: Chandler's syndrome
